Organism: Homo sapiens
Source: Harmonizome dataset GO Biological Process Annotations 2023
Set type: biological process
Association: gene-biological process associations from curated gene annotations
Measurement: association by literature curation

Genes (54):
- EGFL7 (EGF like domain multiple 7)
- CDH2 (cadherin 2)
- CCM2 (CCM2 scaffold protein)
- LRP5 (LDL receptor related protein 5)
- VEGFA (vascular endothelial growth factor A)
- TBX6 (T-box transcription factor 6)
- HEY2 (hes related family bHLH transcription factor with YRPW motif 2)
- SOX18 (SRY-box transcription factor 18)
- PROX1 (prospero homeobox 1)
- RASA1 (RAS p21 protein activator 1)
- HOXA1 (homeobox A1)
- NELL1 (neural EGFL like 1)
- HAS2 (hyaluronan synthase 2)
- EFNB2 (ephrin B2)
- ADM (adrenomedullin)
- WT1 (WT1 transcription factor)
- APLNR (apelin receptor)
- TBX1 (T-box transcription factor 1)
- GDF2 (growth differentiation factor 2)
- AGGF1 (angiogenic factor with G-patch and FHA domains 1)
- TGFB1 (transforming growth factor beta 1)
- GJA5 (gap junction protein alpha 5)
- RASIP1 (Ras interacting protein 1)
- STRA6 (signaling receptor and transporter of retinol STRA6)
- COL4A1 (collagen type IV alpha 1 chain)
- CAV1 (caveolin 1)
- ANGPTL3 (angiopoietin like 3)
- FLT1 (fms related receptor tyrosine kinase 1)
- CUL7 (cullin 7)
- NF1 (neurofibromin 1)
- SERPINF2 (serpin family F member 2)
- ID1 (inhibitor of DNA binding 1)
- RBPJ (recombination signal binding protein for immunoglobulin kappa J region)
- ENG (endoglin)
- SLC1A1 (solute carrier family 1 member 1)
- TGFBR1 (transforming growth factor beta receptor 1)
- SHH (sonic hedgehog signaling molecule)
- GLMN (glomulin)
- NKX2-5 (NK2 homeobox 5)
- SYK (spleen associated tyrosine kinase)
- TGFBR2 (transforming growth factor beta receptor 2)
- ITGB8 (integrin subunit beta 8)
- HES1 (hes family bHLH transcription factor 1)
- KDR (kinase insert domain receptor)
- SMAD7 (SMAD family member 7)
- TBX20 (T-box transcription factor 20)
- TNNI3 (troponin I3, cardiac type)
- SOX17 (SRY-box transcription factor 17)
- CCBE1 (collagen and calcium binding EGF domains 1)
- FLT4 (fms related receptor tyrosine kinase 4)
- RAMP2 (receptor activity modifying protein 2)
- APELA (apelin receptor early endogenous ligand)
- LOX (lysyl oxidase)
- CYP1B1 (cytochrome P450 family 1 subfamily B member 1)

Gene list: blood vessel morphogenesis
The process in which the anatomical structures of blood vessels are generated and organized. The blood vessel is the vasculature carrying blood. (Gene Ontology, GO_0048514)
Link: http://amigo.geneontology.org/amigo/term/GO_0048514
